Edem1
Mus musculus, miEAA, miRTarBase mature

microRNAs (7):
- mmu-miR-34b-5p
- mmu-miR-149-5p
- mmu-miR-882
- mmu-miR-3473a
- mmu-miR-340-5p
- mmu-miR-185-5p
- mmu-miR-741-3p
